P04377 Beta1 adrenergic receptor signaling pathway
Homo sapiens, miEAA, miRWalk Pathways mature

microRNAs (52):
hsa-let-7b-5p, hsa-let-7c-5p, hsa-let-7e-5p, hsa-miR-1-3p, hsa-miR-100-5p, hsa-miR-101-3p, hsa-miR-103a-3p, hsa-miR-106a-5p, hsa-miR-10a-5p, hsa-miR-124-3p, hsa-miR-1260b, hsa-miR-128-3p, hsa-miR-130b-3p, hsa-miR-133a-3p, hsa-miR-148a-3p, hsa-miR-155-5p, hsa-miR-16-5p, hsa-miR-17-5p, hsa-miR-186-5p, hsa-miR-193b-3p, hsa-miR-196b-5p, hsa-miR-197-3p, hsa-miR-19b-3p, hsa-miR-21-5p, hsa-miR-22-3p,
hsa-miR-23a-3p, hsa-miR-25-3p, hsa-miR-26b-5p, hsa-miR-27a-3p, hsa-miR-27b-3p, hsa-miR-29c-3p, hsa-miR-30a-5p, hsa-miR-324-5p, hsa-miR-331-3p, hsa-miR-335-5p, hsa-miR-34a-5p, hsa-miR-365a-3p, hsa-miR-375-3p, hsa-miR-423-5p, hsa-miR-425-5p, hsa-miR-484, hsa-miR-505-3p, hsa-miR-589-3p, hsa-miR-590-3p, hsa-miR-7-5p, hsa-miR-744-5p, hsa-miR-769-3p, hsa-miR-92a-3p, hsa-miR-92b-3p, hsa-miR-93-5p,
hsa-miR-98-5p, hsa-miR-99a-5p
